# Endothelial cell, Brain, Glioma

Organism: Homo sapiens
Source: CellMarker 2.0
Tissue: Brain
Condition: Glioma

Marker genes (4):
- CLDN5 (claudin 5): experiment (PMID 33975634)
- VWF (von Willebrand factor): experiment (PMID 33975634)
- ESM1 (endothelial cell specific molecule 1): experiment (PMID 33975634)
- ITM2A (integral membrane protein 2A): experiment (PMID 33975634)

Cell Ontology: CL:0000115
Papers: Deconvolution of cell type-specific drug responses in human tumor tissue with single-cell RNA-seq. Genome medicine 2021 (PMID 33975634)
